GNL3 (Homo sapiens): relations recorded in MSigDB transcription factor motif sets

GNL3 has its expression controlled by ARNT; BPTF; E2F1; E2F4; E4F1; GTF3A; IL10; LEF1; MAX; MEIS1; MYC; MYCN; MYOD1; PAX3; TCF3; TFDP1; TFDP2; TGIF1.